Organism: Danio rerio
Source: Alliance of Genome Resources disease annotations
Evidence codes: IEA electronic annotation

Associated genes (8):
- tuba1a (tubulin, alpha 1a): implicated via orthology, IEA based on Tuba1a (Mmu)
- tubb2 (tubulin, beta 2A class IIa): implicated via orthology, IEA based on TUB2 (Sce)
- tubb2b (tubulin, beta 2b): implicated via orthology, IEA based on TUB2 (Sce)
- tubb4ba (tubulin, beta 4B class IVba): implicated via orthology, IEA based on TUB2 (Sce)
- tubb4bb (tubulin, beta 4B class IVbb): implicated via orthology, IEA based on TUB2 (Sce)
- tubb4bl (tubulin, beta 4B class IVb-like): implicated via orthology, IEA based on TUB2 (Sce)
- tubb5 (tubulin, beta 5): implicated via orthology, IEA based on TUB2 (Sce)
- zgc:65894 (zgc:65894): implicated via orthology, IEA based on TUB2 (Sce)

Disease: tubulinopathy
A congenital nervous system abnormality characterized by complex cortical malformations including in most cases dysmorphic basal ganglia that has material basis in mutation in one or more of the tubulin genes.
Identifier: DOID:0112227
Parent terms: is a autosomal genetic disease; is a congenital nervous system abnormality
